lupus erythematosus, systemic; systemic lupus erythematosus
Homo sapiens, Harmonizome dataset GAD Gene-Disease Associations

disease cluster belonging to disease group immune (Genetic Association Database)

Set type: disease
Association: gene-disease associations curated from genetic association studies
Measurement: genetic association by data aggregation from genome-wide association and other genetic association studies

Genes (155):
ACE, ADIPOQ, AIM2, ANKS1A, APCS, BANK1, BCL2, BLK, C1QA, C1QB, C1QC, C2, C3, C4A, C4B, CCL2, CCL5, CD19, CD22, CD226, CD24, CD247, CD28, CDKN1A, CFB,
CR2, CTLA4, CXCL12, CYP19A1, CYP1A1, DNASE1, EFNA5, EGR2, ESR1, ESR2, F2, F5, FADD, FAM167A, FAS, FASLG, FCGR2A, FCGR2B, FCGR3A, FCGR3B, FLI1, FYN, GPR132, GSTM1, GSTP1,
GSTT1, HLA-A, HLA-B, HLA-DRB1, HLA-DRB3, HLA-DRB4, HLA-DRB5, HRH4, HSPA1A, HSPA1B, HSPA1L, ICOS, IFI16, IFNG, IFNK, IGHM, IL10, IL10RA, IL12B, IL13, IL18, IL2, IL21, IL23R, IL4,
IL4R, IL5, IL6, IRAK1, IRF5, IRF7, ITGAM, KIR2DL1, KIR2DL2, KIR2DL3, KIR2DL4, KIR2DL5A, KIR2DS1, KIR2DS2, KIR2DS3, KIR2DS4, KIR2DS5, KIR3DL1, KIR3DS1, LRRC20, LTA, LYN, MAN2A1, MBL2, MECP2,
MERTK, MICA, MNDA, MSH5, NAT2, NBN, NOD2, NOS3, PDCD1, PIK3C3, PON1, PON3, PPARG, PPM1H, PSMG2, PTEN, PTPN22, PTPN6, PTPRC, PTPRM, PXK, PYHIN1, SELP, SLAMF1, STAT4,
STAT5A, STAT6, TBX21, TGFB1, TGFB2, TGFB3, TGFBR1, TGFBR2, TGFBR3, TLR7, TLR9, TNF, TNFAIP3, TNFRSF11A, TNFRSF11B, TNFRSF1A, TNFRSF1B, TNFRSF4, TNFRSF6B, TNFSF10, TNFSF11, TNFSF12, TNFSF13B, TNFSF4, TP53,
TRADD, TYK2, VDR, VEGFA, VSIG2
